# cargo receptor ligand activity

Organism: Saccharomyces cerevisiae S288C
Source: Gene Ontology annotations
Aspect: molecular function
Evidence codes: IDA direct assay

The activity of a gene product that interacts with a cargo receptor and initiates endocytosis.

Genes annotated directly (1):
- ATG5 (Atg5p): enables, IDA PMID:27879200

Identifier: GO:0140355
Parent terms: is a protein binding
